# proteasome complex (GO:0000502)

Organism: Homo sapiens
Source: miEAA, GO Annotations indirect mature

microRNAs (520):
hsa-miR-6783-3p, hsa-miR-3157-5p, hsa-miR-584-3p, hsa-miR-324-3p, hsa-miR-6133, hsa-miR-6778-3p, hsa-miR-2682-3p, hsa-miR-30a-5p, hsa-miR-6852-5p, hsa-miR-548bb-3p, hsa-miR-6804-5p, hsa-miR-4311, hsa-miR-935, hsa-miR-4638-5p, hsa-miR-6771-5p, hsa-miR-5007-5p, hsa-miR-30b-5p, hsa-miR-93-3p, hsa-miR-4713-5p, hsa-miR-877-3p, hsa-miR-548l, hsa-miR-940, hsa-miR-5003-5p, hsa-miR-548ai, hsa-miR-520a-5p,
hsa-miR-6868-3p, hsa-miR-1250-3p, hsa-miR-6766-5p, hsa-miR-6505-3p, hsa-miR-3150a-3p, hsa-miR-2276-3p, hsa-miR-6743-5p, hsa-miR-361-5p, hsa-miR-221-3p, hsa-miR-149-5p, hsa-miR-6126, hsa-miR-3184-5p, hsa-miR-196a-5p, hsa-miR-1257, hsa-miR-6791-3p, hsa-miR-1293, hsa-miR-6131, hsa-miR-550b-3p, hsa-miR-3668, hsa-miR-3929, hsa-miR-4649-3p, hsa-miR-4308, hsa-miR-641, hsa-miR-4711-3p, hsa-miR-873-5p,
hsa-miR-2392, hsa-miR-548j-3p, hsa-miR-550a-3p, hsa-miR-520h, hsa-miR-891a-5p, hsa-miR-548h-3p, hsa-miR-423-3p, hsa-miR-548ba, hsa-miR-6758-5p, hsa-miR-6794-5p, hsa-miR-6873-5p, hsa-miR-548aq-3p, hsa-miR-372-5p, hsa-miR-4772-5p, hsa-miR-383-3p, hsa-miR-7113-3p, hsa-miR-449b-3p, hsa-miR-185-3p, hsa-miR-1197, hsa-miR-150-5p, hsa-miR-6877-3p, hsa-miR-18b-5p, hsa-miR-1180-3p, hsa-miR-6892-3p, hsa-miR-891b,
hsa-miR-4281, hsa-miR-421, hsa-miR-6768-3p, hsa-miR-15a-5p, hsa-miR-521, hsa-miR-346, hsa-miR-6773-3p, hsa-miR-7157-3p, hsa-miR-548d-3p, hsa-miR-7-5p, hsa-miR-4295, hsa-miR-3125, hsa-let-7a-5p, hsa-miR-877-5p, hsa-miR-4731-5p, hsa-miR-503-3p, hsa-miR-519e-5p, hsa-miR-4716-3p, hsa-miR-3688-3p, hsa-miR-1273h-5p, hsa-miR-5193, hsa-miR-7156-5p, hsa-miR-1247-3p, hsa-miR-378a-5p, hsa-miR-4772-3p,
hsa-miR-99a-5p, hsa-miR-532-3p, hsa-miR-2276-5p, hsa-miR-1226-3p, hsa-miR-29c-3p, hsa-miR-671-5p, hsa-miR-651-5p, hsa-miR-26b-5p, hsa-miR-3117-5p, hsa-miR-200c-5p, hsa-miR-24-3p, hsa-miR-2117, hsa-miR-4723-5p, hsa-miR-139-5p, hsa-miR-769-5p, hsa-miR-659-3p, hsa-miR-383-5p, hsa-miR-1343-3p, hsa-miR-212-3p, hsa-miR-5189-5p, hsa-miR-4433b-3p, hsa-miR-6825-5p, hsa-miR-4537, hsa-miR-4284, hsa-miR-1253,
hsa-miR-6749-3p, hsa-miR-6843-3p, hsa-miR-32-5p, hsa-miR-4430, hsa-miR-4273, hsa-miR-6130, hsa-miR-744-5p, hsa-miR-224-3p, hsa-miR-4455, hsa-miR-4482-3p, hsa-miR-6856-5p, hsa-miR-6860, hsa-miR-4667-5p, hsa-miR-6859-3p, hsa-miR-18a-5p, hsa-miR-548x-3p, hsa-miR-4779, hsa-miR-4755-3p, hsa-miR-6787-3p, hsa-miR-484, hsa-miR-5008-3p, hsa-miR-6805-3p, hsa-miR-5693, hsa-miR-215-5p, hsa-miR-4685-3p,
hsa-miR-132-3p, hsa-miR-4797-5p, hsa-miR-3161, hsa-miR-6890-3p, hsa-miR-3689b-3p, hsa-miR-30b-3p, hsa-miR-1248, hsa-miR-5701, hsa-miR-6129, hsa-miR-6500-5p, hsa-miR-93-5p, hsa-miR-23a-3p, hsa-miR-149-3p, hsa-miR-939-3p, hsa-miR-548am-3p, hsa-miR-6781-3p, hsa-miR-488-3p, hsa-miR-1276, hsa-miR-1343-5p, hsa-miR-6883-5p, hsa-miR-183-5p, hsa-miR-4646-5p, hsa-miR-4684-5p, hsa-miR-23b-5p, hsa-miR-7111-5p,
hsa-miR-147a, hsa-miR-8089, hsa-miR-1827, hsa-miR-4786-3p, hsa-miR-3679-3p, hsa-miR-23b-3p, hsa-miR-548ae-3p, hsa-miR-34a-3p, hsa-miR-767-5p, hsa-miR-30e-5p, hsa-miR-15b-5p, hsa-miR-5690, hsa-miR-25-3p, hsa-miR-498-5p, hsa-miR-924, hsa-miR-200a-3p, hsa-miR-1322, hsa-miR-23a-5p, hsa-miR-7110-3p, hsa-miR-4745-5p, hsa-miR-548aj-5p, hsa-miR-4728-5p, hsa-miR-6873-3p, hsa-miR-6736-3p, hsa-miR-6808-5p,
hsa-miR-6864-5p, hsa-miR-10b-5p, hsa-miR-6720-3p, hsa-miR-6769b-3p, hsa-miR-4306, hsa-miR-302c-5p, hsa-miR-208b-3p, hsa-miR-4722-5p, hsa-miR-3663-5p, hsa-miR-766-5p, hsa-miR-6742-3p, hsa-miR-615-3p, hsa-miR-124-3p, hsa-miR-676-5p, hsa-miR-8085, hsa-miR-208a-3p, hsa-miR-616-5p, hsa-miR-30c-2-3p, hsa-miR-1468-3p, hsa-miR-6763-5p, hsa-miR-6501-5p, hsa-miR-3617-5p, hsa-let-7e-5p, hsa-miR-580-3p, hsa-miR-548aw,
hsa-miR-504-5p, hsa-miR-191-5p, hsa-miR-6874-5p, hsa-miR-4292, hsa-miR-19a-3p, hsa-miR-1267, hsa-miR-367-5p, hsa-miR-504-3p, hsa-miR-3180-5p, hsa-miR-186-3p, hsa-miR-6851-5p, hsa-miR-548au-3p, hsa-miR-4763-3p, hsa-miR-338-5p, hsa-miR-939-5p, hsa-miR-3159, hsa-miR-5692a, hsa-miR-1236-3p, hsa-miR-6888-5p, hsa-miR-887-5p, hsa-miR-760, hsa-miR-92a-3p, hsa-miR-599, hsa-miR-103a-2-5p, hsa-miR-324-5p,
hsa-miR-4476, hsa-miR-4802-5p, hsa-miR-130b-5p, hsa-miR-595, hsa-miR-2116-3p, hsa-miR-16-5p, hsa-miR-5196-5p, hsa-miR-613, hsa-miR-6752-3p, hsa-miR-371b-5p, hsa-miR-6779-5p, hsa-miR-20a-5p, hsa-miR-612, hsa-miR-6760-5p, hsa-miR-6731-5p, hsa-miR-765, hsa-miR-155-5p, hsa-miR-6739-5p, hsa-miR-373-5p, hsa-miR-6788-5p, hsa-miR-493-3p, hsa-miR-548ag, hsa-miR-5691, hsa-miR-6780a-5p, hsa-miR-522-3p,
hsa-miR-4700-5p, hsa-miR-6862-3p, hsa-miR-6817-3p, hsa-miR-4694-3p, hsa-miR-642a-5p, hsa-miR-30c-1-3p, hsa-miR-133a-3p, hsa-miR-1287-5p, hsa-miR-548z, hsa-miR-1286, hsa-miR-6515-5p, hsa-miR-1200, hsa-miR-4302, hsa-miR-301a-3p, hsa-miR-3605-3p, hsa-miR-218-1-3p, hsa-miR-92b-3p, hsa-miR-4688, hsa-miR-1238-3p, hsa-miR-100-5p, hsa-miR-548c-3p, hsa-miR-141-5p, hsa-miR-4434, hsa-miR-6733-3p, hsa-miR-301b-3p,
hsa-miR-668-5p, hsa-miR-6836-3p, hsa-miR-3666, hsa-miR-548ac, hsa-miR-605-3p, hsa-miR-3135b, hsa-miR-548f-5p, hsa-miR-6750-3p, hsa-miR-505-3p, hsa-miR-6799-5p, hsa-miR-3184-3p, hsa-miR-6785-5p, hsa-miR-4254, hsa-miR-6848-3p, hsa-miR-660-3p, hsa-miR-651-3p, hsa-miR-3189-3p, hsa-miR-4710, hsa-miR-539-5p, hsa-miR-1296-5p, hsa-miR-6829-3p, hsa-miR-769-3p, hsa-miR-1304-3p, hsa-miR-6811-3p, hsa-miR-3175,
hsa-miR-7160-5p, hsa-miR-4487, hsa-miR-106b-5p, hsa-miR-4478, hsa-miR-215-3p, hsa-miR-6756-5p, hsa-miR-6732-5p, hsa-miR-6876-5p, hsa-miR-363-5p, hsa-miR-30c-5p, hsa-miR-5197-5p, hsa-miR-4483, hsa-miR-4505, hsa-miR-423-5p, hsa-miR-515-5p, hsa-miR-1207-5p, hsa-miR-625-5p, hsa-miR-4789-3p, hsa-miR-431-5p, hsa-miR-4481, hsa-miR-3194-5p, hsa-miR-6812-3p, hsa-miR-6514-5p, hsa-miR-141-3p, hsa-miR-192-5p,
hsa-miR-4510, hsa-miR-670-3p, hsa-miR-499a-5p, hsa-miR-6870-5p, hsa-miR-6865-3p, hsa-miR-106b-3p, hsa-miR-1301-3p, hsa-miR-1470, hsa-miR-3652, hsa-miR-195-5p, hsa-miR-7854-3p, hsa-miR-485-5p, hsa-miR-371a-5p, hsa-miR-7106-5p, hsa-miR-6867-3p, hsa-miR-4287, hsa-miR-8057, hsa-miR-6499-3p, hsa-miR-192-3p, hsa-miR-6734-5p, hsa-miR-107, hsa-miR-6800-3p, hsa-miR-296-3p, hsa-miR-6859-5p, hsa-miR-5698,
hsa-miR-6884-5p, hsa-miR-506-3p, hsa-miR-224-5p, hsa-miR-6784-3p, hsa-miR-129-5p, hsa-miR-6878-5p, hsa-miR-29b-2-5p, hsa-miR-1193, hsa-miR-4633-3p, hsa-miR-4433a-3p, hsa-miR-425-5p, hsa-miR-520g-3p, hsa-miR-6798-5p, hsa-miR-204-3p, hsa-miR-6797-5p, hsa-miR-6722-3p, hsa-miR-5680, hsa-miR-3074-5p, hsa-miR-10a-5p, hsa-miR-378a-3p, hsa-miR-5571-5p, hsa-miR-3620-3p, hsa-miR-4668-5p, hsa-miR-193b-3p, hsa-miR-5787,
hsa-miR-548x-5p, hsa-miR-583, hsa-miR-4469, hsa-miR-454-3p, hsa-miR-3658, hsa-miR-570-3p, hsa-miR-185-5p, hsa-miR-1-3p, hsa-miR-6741-3p, hsa-miR-3185, hsa-miR-3916, hsa-miR-6801-5p, hsa-miR-106a-3p, hsa-miR-98-5p, hsa-miR-4714-5p, hsa-miR-30d-5p, hsa-miR-1909-3p, hsa-miR-3689a-3p, hsa-miR-548ah-3p, hsa-miR-206, hsa-miR-6748-5p, hsa-miR-142-3p, hsa-miR-665, hsa-miR-497-3p, hsa-miR-7856-5p,
hsa-miR-6861-5p, hsa-miR-3183, hsa-miR-186-5p, hsa-miR-514a-5p, hsa-miR-3194-3p, hsa-miR-1249-5p, hsa-miR-3978, hsa-miR-564, hsa-miR-125b-5p, hsa-miR-214-3p, hsa-miR-7977, hsa-miR-130b-3p, hsa-miR-7152-5p, hsa-miR-130a-3p, hsa-miR-4691-3p, hsa-miR-153-5p, hsa-miR-194-3p, hsa-miR-744-3p, hsa-let-7b-5p, hsa-miR-548aj-3p, hsa-miR-570-5p, hsa-miR-8076, hsa-miR-6893-5p, hsa-miR-525-5p, hsa-miR-1233-5p,
hsa-miR-4747-5p, hsa-miR-6078, hsa-miR-593-5p, hsa-miR-6814-5p, hsa-miR-1914-5p, hsa-miR-222-3p, hsa-miR-616-3p, hsa-miR-212-5p, hsa-miR-342-5p, hsa-miR-6745, hsa-miR-4516, hsa-miR-6733-5p, hsa-miR-3973, hsa-miR-4643, hsa-miR-6801-3p, hsa-miR-636, hsa-miR-4723-3p, hsa-miR-4667-3p, hsa-miR-361-3p, hsa-miR-122-5p, hsa-miR-4735-3p, hsa-miR-6819-3p, hsa-let-7c-5p, hsa-miR-6810-3p, hsa-miR-216a-5p,
hsa-miR-6778-5p, hsa-miR-6747-3p, hsa-miR-3153, hsa-miR-5703, hsa-miR-3613-3p, hsa-miR-1307-3p, hsa-miR-1237-3p, hsa-miR-1277-5p, hsa-miR-5094, hsa-miR-18a-3p, hsa-miR-193b-5p, hsa-miR-6127, hsa-miR-3689c, hsa-miR-3662, hsa-miR-4768-3p, hsa-miR-26b-3p, hsa-miR-218-5p, hsa-miR-181d-3p, hsa-miR-4644, hsa-miR-3187-5p, hsa-miR-1285-3p, hsa-miR-548g-5p, hsa-miR-466, hsa-miR-3664-5p, hsa-miR-6791-5p,
hsa-miR-4326, hsa-miR-19b-3p, hsa-miR-6737-3p, hsa-miR-1206, hsa-miR-6746-5p, hsa-miR-425-3p, hsa-miR-219a-5p, hsa-miR-26a-5p, hsa-miR-7159-3p, hsa-miR-1229-3p, hsa-miR-320a-3p, hsa-miR-605-5p, hsa-miR-3689d, hsa-miR-6768-5p, hsa-miR-331-3p, hsa-miR-34c-3p, hsa-miR-4423-5p, hsa-miR-6721-5p, hsa-miR-5001-3p, hsa-miR-4709-3p
